prolyl-tRNA aminoacylation
Homo sapiens, Gene Ontology annotations

The process of coupling proline to prolyl-tRNA, catalyzed by prolyl-tRNA synthetase. The prolyl-tRNA synthetase is a class-II synthetase. The activated amino acid is transferred to the 3'-OH group of a methionine-accetping tRNA.

Identifier: GO:0006433
Parent terms: is a tRNA aminoacylation for protein translation
Aspect: biological process
Evidence codes: IBA biological aspect of ancestor; IDA direct assay; IEA electronic annotation

Genes annotated directly (2):
- EPRS1 (glutamyl-prolyl-tRNA synthetase 1): involved in, IDA PMID:24100331; IEA; IBA
- PARS2 (prolyl-tRNA synthetase 2, mitochondrial): involved in, IEA; IBA
